Organism: Homo sapiens
Source: miEAA, miRTarBase mature

microRNAs (2):
hsa-miR-26b-5p, hsa-miR-125b-5p

microRNA set: SDHB
